GO term: regulation of G1/S transition of mitotic cell cycle
Species: Schizosaccharomyces pombe
Database: Gene Ontology annotations
Description: Any signaling pathway that modulates the activity of a cell cycle cyclin-dependent protein kinase to modulate the switch from G1 phase to S phase of the mitotic cell cycle.
Identifier: GO:2000045
Parent terms: is a regulation of mitotic cell cycle phase transition; is a regulation of cell cycle G1/S phase transition
Regulates: regulates G1/S transition of mitotic cell cycle
Child terms with annotated genes: positive regulation of G1/S transition of mitotic cell cycle (12); negative regulation of G1/S transition of mitotic cell cycle (11)
Aspect: biological process
Evidence codes: IDA direct assay; IEA electronic annotation; IGI genetic interaction; IMP mutant phenotype

Genes annotated directly (3):
- cig1 (G1/S-specific B-type cyclin Cig1): involved in, IMP PMID:1829983
- pas1 (cyclin Pas1): involved in, IGI with res1 PMID:10982385
- puc1 (G1 cyclin Puc1): involved in, IGI with SGD:S000000038 PMID:1828291; IEA

Shown not to apply (1):
- cpc2 (40S ribosomal protein RACK1): involved in, IDA PMID:20974849

Further genes annotated to more specific terms (15):
par1 cdc13 rum1 gcn2 tsc1 pat1 srw1 lkh1 cig2 tsc2 pef1 cdc2 gcn1 cdc10 tor2
